Gene set: PMC5637904-PATH-243-193-s015.xlsx-human Down In Ductal SOX11-Table S4C Downregulated Genes In Lesions And Tumours From DCIS-SOX11 Cells Compared To DCIS-lacZ Cells Injected Into The Mammary Duct
Species: Homo sapiens
Database: Enrichr library Rummagene signatures
Study: PMC5637904
Set type: gene sets mined from supplementary tables of open-access papers
Resource: https://rummagene.com/

Labelled down (187):
A4GALT, ABHD2, ACTN4, ADGRV1, AHR, AQP1, ARHGAP42, ARL10, ARRB2, ARRDC2, ATAD2, ATP2C1, ATP9A, B3GALT4, BHLHE40, BIK, CAPN8, CCDC68, CD14, CD4, CDC42EP4, CFL2, CHCHD3, CHD3, COL4A3,
COL4A4, CP, CST5, CST6, CTSD, CTSF, CTSS, CTSZ, CXCR4, DLL1, DNM3, DOK7, DSG2, EDAR, EIF2AK1, ELF3, EMP1, ENTPD8, EPS15L1, ERMP1, ERRFI1, EXOC4, FAM221A, FBXL16, FES,
FRMD4B, FURIN, FUT1, FUT2, FUT2BP, GAB2, GAB4, GADD45B, GDPD3, GGH, GLIPR1, GMDS, GNG4, GPRC5A, GRB10, H1-0, H1-10, H3-3A, H3-5, HES7, HNRNPDL, HS6ST3, IL34, INHA, INTS4,
ITGA1, ITGB2, ITGB3, ITPKA, KANK1, KCTD14, KDM4C, KLK1, KRT18, KRT8, LIMS1, LMO7, LRRC8A, LSR, LY6E, MAFF, MANBA, MBOAT1, MBOAT2, MEF2A, MGAT3, MISP, MITF, MKNK2, MT1X,
MT2A, MUC16, MYBPC1, MYH14, MYO10, NCMAP, NCOA7, NDUFC2, NDUFC2-KCTD14, NEGR1, NET1, NKD1, NMU, NPFFR1, NR4A1, OAS3, OTUD6B, PCDHB2, PER1, PFKP, PIGA, PIM3, PLAAT3, PLEKHA5, PLOD1,
PMAIP1, PMP22, PRKCH, PRRT3, PSIP1, PTMA, PTPRA, PTPRJ, PTTG1IP, RAPGEF2, RBPJ, RFTN1, RGS11, RIMKLA, ROS1, SBK1, SCEL, SECTM1, SEMA6B, SERPINB1, SH3BP2, SLC16A5, SLC1A1, SLC25A25, SLC43A3,
SLC44A4, SMAD3, SNX14, SPATA6L, SPSB1, SRRM1, ST3GAL4, STK26, STN1, STRA6, SYNGR3, SYNJ2, SYPL1, TACC1, TAGAP, TCTN2, TFCP2L1, TGM2, TIAM2, TINAGL1, TMC8, TMF1, TMPRSS3, TSPAN2, TSPAN6,
UBA3, UNC13D, USP13, VTCN1, WEE1, ZBTB7C, ZDHHC21, ZFP36, ZNF296, ZNF750, ZNF827, ZNF880
